Organism: Homo sapiens
Source: ChEA3 tissue library, other lower GI
Content: genes co-expressed with the factor in samples of this tissue

Co-expressed genes (300):
ATN1, PIP5K1C, CIC, NCOR2, PLXNA1, CLPTM1, ZYX, BCL9L, PLXNB2, COL6A1, ZDHHC8, GRINA, CIZ1, ULK1, LTBP3, ZFAND3, EHD2, SETD1B, MLLT1, SLC39A13, TEAD3, ADGRA2, STRN4, KHSRP, SDF4,
MRC2, GPSM1, SDC3, PRRC2A, DVL3, CYB5R3, MAP7D1, SZRD1, DBN1, FKBP10, CHPF, CARM1, COL6A2, CTIF, HCFC1, SCARF2, ZBTB4, MEF2D, MEGF8, CD99L2, MTSS2, CLSTN1, SCAF1, TMEM214, PRR12,
PACS1, GNA12, FBRS, LAMP1, GNAI2, ABL1, SETD1A, COL5A1, CRTAP, NECTIN2, FBLN1, ABCA2, AEBP1, PKD1, ZMIZ1, TM9SF4, BGN, PIK3R2, NLGN2, TLE5, MBOAT7, TRAF7, TGFB1, SEC16A, SEPTIN9,
EVI5L, CSNK1G2, DGCR2, SERPINH1, MMP2, TCF3, SH3GL1, GLIS2, SLC12A4, LAMB2, CLIP2, CD276, CAVIN1, MXD4, ACTN1, SKI, SLC9A1, RAI1, ARHGEF17, RAVER1, CAPZB, CTB-50L17.10, TNRC18, SSC5D, MYO1C,
MAP4, GPC1, MXRA8, LLGL1, TFE3, SEC61A1, PLPPR2, SHISA5, RNF187, ECE1, LZTS2, COLGALT1, GIT1, ATF4, TRIM8, BMP1, POFUT2, FASN, SLC35B2, IDUA, NFIX, FSCN1, BTBD2, MFAP4, PLEC,
UBE2I, GJD3, RHBDF1, MMP14, TP53I11, HSPB6, NACC1, AGRN, DAG1, ITGB5, EFEMP2, EPHB4, CNOT12, DLGAP4, AHDC1, GLI2, ARHGAP23, PXDN, EPB41L1, AGPAT1, PDLIM7, DVL2, TTYH3, ZNF358, FHIP2B,
RUSC2, ZNF512B, PBXIP1, IGFBP4, CLCN7, PSKH1, ANGPTL2, GSK3A, POLR2A, INTS1, DCTN1, GAA, SELENON, SORBS3, PFN1, MGRN1, MBD6, NDST1, ZBTB47, PTBP1, SHC1, ALKBH5, SQSTM1, ANKRD52, PLD3,
PCNX3, BAG6, CLIP3, PPP1R12C, DENND2B, AP2M1, MYADM, EMILIN1, PCGF2, ZNF865, CBX6, PTPN23, SRF, OTUD5, BIN1, MARVELD1, CNTNAP1, SH3PXD2A, WASF2, MYL9, HTRA1, TBC1D9B, SF1, MICALL1, PCOLCE,
FADS2, RAB7A, KDM6B, UBAP2L, TIMP2, LGALS3BP, UBA1, SUPT6H, STK40, PPRC1, MTA1, SCAP, TSC22D4, KANK2, DOCK6, RCN3, MLF2, MARK4, HNRNPUL1, ERF, ADAMTS7, CNOT3, CHPF2, LOXL2, BCAR1,
SBF1, TMEM250, ZNF777, PLOD1, PDGFRB, ATOSB, MXRA7, SGSH, LTBP4, COL1A1, RBM15B, SESN2, ATG2A, TMEM184B, FBLN5, MLXIP, INPPL1, PPARD, LIMS2, DAB2IP, LOXL1, CACNA1H, ARF1, VASN, ATG9A,
CRTC3, PHF2, GORASP2, RBPMS, ZNF503, PLBD2, GMEB2, LRRC8A, RAB11FIP5, LRP1, PLXND1, TMEM94, RP11-958N24.1, TSSK5P, ASIC1, CTDSP1, MYO9B, PPP6R1, H6PD, SH2B2, MRTFA, TMEM259, SLC1A5, SMPD4, CDIPT,
TOM1L2, SPINDOC, SLC16A2, RASD2, CDC42EP1, SF3A1, SNX33, MEPCE, SLC2A4RG, SLC4A3, GRN, ZNF469, NOTCH1, ARHGEF40, ZNRF2P1, MAN2B1, TNPO2, ATG13, NSMF, AARS1, TEKTIP1, RAPGEF1, SLC6A9, SLC44A2, RIN3

Transcription factor: WIZ (WIZ zinc finger)
